# CAACCAA

Organism: Gallus gallus
Source: miEAA, miRBase Seed family mature

microRNAs (1):
gga-miR-6568-3p
